extra gonad arms WBPhenotype:0001928
Caenorhabditis elegans, WormEnrichr library Phenotypes WormBase 2018

Set type: genes associated with a phenotype

Genes (10):
- lin-36 (Protein lin-36)
- nhr-25 (Nuclear hormone receptor family member nhr-25)
- unc-39 (Homeobox protein unc-39)
- efl-1 (E2F/DP family winged-helix DNA-binding domain-containing protein)
- cki-1 (Cyclin-dependent kinase inhibitor 1)
- fzr-1 (Fizzy-related protein homolog)
- shv-1
- lin-35 (Retinoblastoma-like protein homolog lin-35)
- cye-1 (G1/S-specific cyclin-E)
- C37A2.t1 (tRNA-Cys)
